Organism: Homo sapiens
Source: Probes & Drugs

Targets (16):
- GABRA5 (gamma-aminobutyric acid type A receptor subunit alpha5): positive allosteric modulator
- GABRB2 (gamma-aminobutyric acid type A receptor subunit beta2): positive allosteric modulator
- GABRA4 (gamma-aminobutyric acid type A receptor subunit alpha4): positive allosteric modulator
- GABRB1 (gamma-aminobutyric acid type A receptor subunit beta1): positive allosteric modulator
- GABRE (gamma-aminobutyric acid type A receptor subunit epsilon): positive allosteric modulator
- GABRA6 (gamma-aminobutyric acid type A receptor subunit alpha6): positive allosteric modulator
- GABRA1 (gamma-aminobutyric acid type A receptor subunit alpha1): positive allosteric modulator
- GABRD (gamma-aminobutyric acid type A receptor subunit delta): positive allosteric modulator
- GABRA3 (gamma-aminobutyric acid type A receptor subunit alpha3): positive allosteric modulator
- GABRB3 (gamma-aminobutyric acid type A receptor subunit beta3): positive allosteric modulator
- GABRQ (gamma-aminobutyric acid type A receptor subunit theta): positive allosteric modulator
- GABRA2 (gamma-aminobutyric acid type A receptor subunit alpha2): positive allosteric modulator
- GABRG2 (gamma-aminobutyric acid type A receptor subunit gamma2): positive allosteric modulator
- GABRP (gamma-aminobutyric acid type A receptor subunit pi): positive allosteric modulator
- GABRG1 (gamma-aminobutyric acid type A receptor subunit gamma1): positive allosteric modulator
- GABRG3 (gamma-aminobutyric acid type A receptor subunit gamma3): positive allosteric modulator

Compound: DOXEFAZEPAM
